# CHUK (component of inhibitor of nuclear factor kappa B kinase complex)

Organism: Homo sapiens
Source: TransmiR v3, ChIP-seq

Level 1: binding at a predicted promoter (2):
- hsa-mir-12136
- hsa-mir-4485
